Organism: Homo sapiens
Source: GTRD 20.06 (part 1 of 7)
Method: at least one ChIP-seq meta-cluster of the factor in the promoter, -1000 to +100 bp from the transcription start site

Bound genes (20133):
RAB26, EPHA10, SOS1, FMNL3, PNPO, ENSG00000241641, ZNF771, SMARCE1, AC083880.1, RPL5P13, INPPL1, FABP5P3, CLPP, RILPL2, FIBCD1, PPBPP1, RGS22, AC084864.1, IQCH, CLN8-AS1, SNRPA1-DT, LINC02823, HID1, CCDC102B, RER1,
HAUS3, ENSG00000265574, ZNF18, SGO1, OTUD3, PILRB, ENSG00000250091, AHI1, IRS2, SUCLG2-DT, TCN2, AC016257.1, ENSG00000229388, DNASE2, TOX4, TM4SF1, SLC75A1, MAK16, DNAI3, SNURF, ENSG00000267120, LINC01592, LINC00910, MIR103A2, TRAJ48,
LOC105376314, TNFSF10, CUL9, ENSG00000267174, PPM1B, ERCC5, AC104564.2, EID2, LAS1L, CHERP, SRPK2, ENSG00000231222, BTD, NSUN5, RPS25, ASRGL1, ENSG00000223612, NDUFB11, ST8SIA1, ENSG00000272967, C10orf88B, ENSG00000224616, COMMD9, TPRN, MAPK6,
ENSG00000254536, TBC1D12, GSPT1, FBXO25, CHLSN, LINC01686, USP16, CCDC62, FHL1P1, CLTA, ILF3, CENATAC, ZNF276, ENSG00000275054, ENSG00000271698, AC018730.1, ARHGEF10, AC100810.3, ASAP2, BAZ2B, TTL, TBKBP1, PAPOLG, TAGLN2, MACROD1,
ZNF135, SCN7A, UQCR11, AC073288.1, PHLDA2, EFNA3, DCP1B, AC073957.1, GRK4, OR10Y1P, CCDC71, ZBTB25, MSN, ADIPOR2, OGA, SHBG, ALDH3A2, GTF3C3, RPS15AP1, ENSG00000251537, LINC02392, PSMA8, GREB1, SLC39A13, MIR4754,
SAT1-DT, LTA, ZNF267, STAMBPL1, TGFBR2, GNPTAB, AC093503.1, AC016831.1, HMCES, ENSG00000249806, ENSG00000226822, SMIM24, SPIN2B, PARP4, ENSG00000227702, LOC124904411, TRIP13, FHIT, ANP32A, SPRY4, NFATC3, CNOT1, MYO5C, IRGM, P4HTM,
GTF2B, ASTE1, PCYOX1L, CUX2, SLC23A1, OSBPL10, GLRX, AMN1-AS1, ENSG00000250299, LINC-PINT, OCIAD2, AP5B1, TIPE1, LINC02950, AC126763.1, MAIP1, ENSG00000271200, SUMO3, ENSG00000245958, DDIAS, AL672277.1, IGHVIII-5-1, IFT38, ADCK5, MIR23B,
SOX12, UBC, YTHDC1, ENSG00000248538, MUCL3, ZNF844, JPT2, SERPINB10, LETM2, SLC12A2-DT, TST, ATP1B2, SYCP2L, THSD1, ENSG00000252011, FLVCR1-DT, DUSP14, COQ5, MRO, AC021594.2, CD36, BCAR3, ZNF510, PIN1, UBE2O,
CPQ, FITM2, LRP8, AC090409.1, INSIG2, DCP1A, DNAJC9-AS1, RNF111, DNAJB11, ENSG00000251235, TMEM18-DT, ZNF850-DT, AC117394.2, UBE2V2, PLK1, ENSG00000258038, HOOK2, SMAD1, AC006483.2, GALNS, AGPAT4, AL731577.2, RIMS3, NENF, SPATA1,
ACOX3, H1-10, ZDHHC4, ENSG00000223525, DCAF15, CDK5R1, AC068473.5, ENSG00000187534, TDRKH-AS1, BAK1, NME1-NME2, PRDM6, ENSG00000260742, LINC01072, AGRN, PRPF38A, SVIL-AS1, RNU6-433P, CYB5R4, TMEM191A, APBB1, ZNF85, UBALD2, CTSA, AL512652.1,
RN7SL30P, ING4, ENSG00000253261, SKP1, RASSF2, PDCD6IP, NBEAL2, AP003419.2, TRAF6, ACADS, NANOS1, G3BP2, CENPS-CORT, GZMA, ENSG00000250362, MYO3A, PPT2-EGFL8, DTX4, HAUS5-DT, FABP12P1, IFT54, MIR375, CCDC191, EMD, HOXB6,
NCAPH, AP001972.4, E2F3, SPACA9, KLF10, LBR, ANKRD30BL, LOC100129923, PLD1, LOC100507053, NUB1, SUB1, IGHV4-55, ENSG00000254638, LINC00856, SORBS3, ANAPC16, CBX3P2, KRABD4, ZSCAN18, AP000892.1, CECR3, PEX11A, KIAA1328, STK38,
LIMA1, RPRD2, EML6, AASS, TESK1, GSG1L2, KIF3C, GZMOP, BAD, FAM13A, C15orf62, KLHDC9, CEP152, AC254629.1, EDIL3, ENSG00000259685, OSBPL5, MIR7852, RFK, CTNNB1, RAP2C-AS1, UQCR10, OSBPL1A, AC011498.1, LMAN2L,
GPATCH8, MORC2-AS1, TTC39C, LRRC9, ABITRAM, XRCC5, NALT1, TRIP11, NUP37, SANBR, RETREG3, PAK2, AC134312.6, CRACDL, AC020910.5, ENSG00000260584, AC027088.2, NEMP2-DT, NCEH1, ENSG00000281655, GOT1-DT, HSD17B11, DNAJC17, FAM234B, MTHFS,
LACTB2-AS1, GATD1, PIAS2, AVL9, TMEM38A, ENSG00000268870, PELP1-DT, PRKAB1, ZNF181, MRPL17, NUGGC, ENSG00000279164, SDCBP2, ENSG00000227710, PRDM10-DT, SELENON, SNRPA, AL139420.2, KLRC3, PLCL1, PTPN23-DT, RAD52, TRIM54, ENSG00000203441, NR2C2AP,
SCN11A, MMAB, FSBP, SLFN13, PLEKHO2, AC001226.1, LSM10, ENSG00000234354, ITGB3, SECISBP2, NFX1, PLEKHA4, WWP1, F11R, OTUD7A, ATXN3, DLAT, INTS2, ZNF75D, AFF4-DT, RAB4A-AS1, SPRTN, CHST10, PTPN2, TNRC6C,
BCCIP, S100A4, C3AR1, NBAS, DCAF8, FRMD6-AS1, AC034102.6, PCM1, MRPL20, TMEM184C, SIRPG-AS1, LINC02366, ADAMTSL4, AP2B1, CMPK2, CCDC88A, SMUG1, MTCO3P2, UMODL1, NOL9, PANK1-AS1, ATXN7L3B, SAMD3, SKAP2, ZMIZ2,
AL512598.1, AC022146.2, HTATSF1, BAG3, APBB2, TMIGD3, GPR179, ENSG00000215237, CD2BP2, ENSG00000228144, SBF1, IRF3, ENSG00000278513, MGST3, RHEB, DIMT1P1, IFT74-AS1, DDB2, SAMD4B, TEX30, XTBD1, MPG, AASDH, BMF, ANG,
HDHD2, RGS9BP, ENSG00000267422, CCZ1P1, AGAP2, ENSG00000254610, PLXDC1, CROT, GLRX5, ENSG00000256073, AL139099.4, LOC124906892, MYO7B, RNASE4, RPL32P23, LAMA4, YEATS4, TAPT1, C8orf33, ENSG00000133961, CRAT37, RNA5SP155, BACC1, RSPRY1, HIPK1-AS1,
ENSG00000273249, COBLL1, COX7A2L, USP37, MICOS10-DT, ENSG00000216621, TEKT2, SERPINI1, TRAJ30, ZNF410, KIF13B, USP15, TTLL11-IT1, TCAM1P, CCDC183, N4BP1, LOC100419318, AFAP1, SYNJ2BP-COX16, CES1, GVQW3, ENSG00000266824, HSPA8P15, LOC105372253, FST,
TLDC2, RPL19P14, MAP4K1, AC019257.2, COL22A1, TRAPPC6B, AC079174.1, LOC124904642, CCNYL1, ENSG00000260103, SPRYD3, HSPA1A, SUPT16H, MYBBP1A, REV1, CFAP418, FOXD3-AS1, TENT4A, ANO3, SSU72-AS1, MIR3678, SLC35F2, ENSG00000197099, PIGB, ENSG00000228242,
HSPB6, LOC124901405, ELL2, IFNGR1, C1GALT1, PTPN22, STYK1, SMIM10L1, CSGALNACT2, FGF12-AS2, USP4, AL353732.1, IRX5, IFI27L1, TPST2, TSTD1, PSMD10, AMPH, ENSG00000260113, RGS6, PHLDA3, PAX9, DNAJC16, RPS17, ABHD8,
TRMU, FUNDC2, ENSG00000234107, AL135905.1, SPSB3, DRC10, ENSG00000273084, CD81, ENSG00000230140, RNA5SP448, GINS3, STUB1, FFAR3, ENSG00000244300, AP001432.1, PCAT18, MAP2K4, IL6ST, RAD17, AL031733.2, MTND1P15, RPS17P13, PSMD8P1, TGFBRAP1, SPMIP4,
SCD, NT5DC2, SRD5A3-AS1, C6orf118, CLEC2L, RFXANK, PDZD9, PDHB, CCDC15, SMTN, RAB3IL1, SRSF1, MRPS24, PXN, RAB3IP, CALR3, BNIP3L, AVPR1B-DT, MTUS1-DT, CD320, PTOV1, AC027045.2, ENSG00000230428, ARPC2, RN7SL2,
SPEN, VPS26BP1, EIF2D, IL4R, PRKRA, RAB36, C12orf57, AC009063.1, PGS1, ENSG00000261886, TRAJ55, LOC100287498, KIRREL2, SEC61A2, WBP4, CCDC137, ENSG00000203706, KRTAP12-3, TRGV3, GGNBP2, ENSG00000279886, MIR744, CIAO2B, NCAPG2, GCLC,
SLCO3A1, ENSG00000278752, DBIL5P, FECH, ETNPPL, EPHB4, ENSG00000259424, ENSG00000274934, ENSG00000245750, FYRD1, FGFR1, TEX9, RB1CC1, RGL2, ADK, MIR210, THOP1, AC112236.2, ZNF212, CHKB-CPT1B, RBL1, PDXK, ENSG00000267658, ZNF649-AS1, GUSBP5,
LINC02901, CFAP410, AC106871.1, ATP5PF, CNOT12, ATP5PB, BBOF1, PKD1, NOM1, DDX56, RNU7-186P, TPP2, EIF2B3, COG7, AL358472.4, AC084030.1, COPS3, SLC68A1, HSF2, USP3, FBXL17, TNFRSF12A, TRBV6-7, IKBKB, TEX41,
UBE2E1, RNF144A, ENSG00000258989, NACAP5, UGGT2, ENSG00000245059, ENTPD1-AS1, ENSG00000164393, PRICKLE1, ENSG00000213594, PRKAA1, B9D1, ENSG00000272476, ENSG00000266302, LINC03084, AL450344.3, SETMAR, ENSG00000231840, GPR171, ENSG00000274605, PUM2, EHD2, CDH26, PAQR9, SAXO5,
GALNT2, CCDC9, SETDB1, OXNAD1, CEACAM4, CSPP1, CCT8, ABCF1, ENSG00000232065, TPM2, OR1F2P, MALSU1, ENSG00000223653, AC022201.2, ARHGAP11B-DT, PEBP1, CNIH3, ARMCX5, B3GNT2, TCP11L2, MS4A3, ZNF440, STK17B, IGHV3-71, CCDC138,
STX2, TMEM168, ERH, FNDC7, HOXA9, BTG4, PKP3, AKIP1, ENSG00000253633, FAU, ENSG00000282836, IGHV3-7, ENSG00000239500, IFT22, CFAP95, XPO7, ABHD10, P2RX1, MINDY2, INTS8, CD8A, EIF2AK4, CCSAP, OR7E14P, BDNF-AS,
NPEPPS, AC012501.2, ENSG00000255533, UBXN7, FBXO8, AC079313.2, RAB30-DT, ASB16-AS1, THNSL1, MBOAT2, EPS15L1, WARS1, ENSG00000269145, EIF4E1B, HNRNPLL, AP004550.1, ABI2, USP40, DTNBP1, ENSG00000197182, CNOT2, ITPRID2, ARPC5L, MFN2, LINC03100,
ENSG00000136315, AL391421.1, CRNKL1, P2RY12, LOC102724877, ITGAX, ENSG00000272789, FCSK, MCMDC2, ATOSB, RUMY1, MAJIN, LOC105375924, RGS19, LMO4, CDC42SE2, LOC101929657, IFI35, NRIP3, AKAP8L, KDELR1, PRSS16, TRAC, SYN2, IL21R,
XPR1, BATF3, YEATS2, ENSG00000280233, PTGES3, PDE7B, TRMT13, GATA4, CREB3L2, MELTF-AS1, ENSG00000278180, LRP5, DDHD1, FPGT, FAIM2, ENSG00000283515, HOXA6, FAM161B, UBE2D3, ACTMAP, DEPDC5, DHX38, SRFBP1, RPL5P24, ACCS,
AC134772.1, RAB39B, TTLL12, AC138466.1, NRDC, DCTN2, IPO8, ATF7, HELLS, AC010719.1, IL1R1, AC106028.4, GARIN5A, RNU6-97P, DHRS7, VNN2, ENSG00000269054, METAP1, ENSG00000259874, FDX2, ENSG00000245468, ANKLE2, PWP1, GTF3C2-AS2, ZNF16,
ENSG00000276496, TMEM106C, ABCB10, AC245519.1, AMPD2, WFS1, PRTFDC1, SIPA1, RUFY4, AAMDC, ENSG00000280426, MIR6090, ATP6AP1, PIK3R2, GNL2, AL592430.1, ENSG00000278953, ITGAV, IFIT3, CD274, STRBP, NLRP4, INHBE, FBXO5, ATRAID,
HFM1, CCDC39-AS1, MYL6B, TYW5, CEBPA, UAP1L1, ALG3, AL356414.1, ENSG00000275919, TOPBP1, AC020558.1, DOCK5, COA1, RTN2, AL512604.3, SPI1, TAPBP, MIR505, KIAA1143, MAPRE3, RNU6-611P, KGD4, AC008738.1, RNU5E-6P, LSM6,
MPC1, USP9X, CPB2-AS1, ARL8A, METAP1D, LOC105370792, FOXP4, YTHDC2, GFM1, ZDHHC9, PICART1, ENSG00000237980, RASGRP2, LINC02352, MIR4736, AL844908.2, NOTCH1, TAF5, RDH14, ENSG00000278999, UQCRB, PAG1, PPEF1, KCNA3, EHBP1,
MTM1, NTRK1, U2AF1L4, SERINC1, VHL, ENSG00000238045, ENSG00000231160, SPOCD1, TAB1, PROM1, THOC1, NME2, EIF4A2, SCG3, LINC01844, IL40, ZDBF2, METTL23, RNVU1-18, SH3BP2, ASCL3, AGT, AC022188.1, SAMSN1, AC007731.3,
MIPOL1, LYPD5, CHILL1, WDR83, NDUFB2-AS1, GALNT18, LRP12, TPM4, NDUFAF6, P3H1, SLC25A35, ZNF791, CCDC86P2, GADD45A, UST, ENSG00000233170, RBX1, TJAP1, TSHZ2, FAH, FAM9B, RPS26P59, OVOL1-AS1, TUBB6, ZNRF1,
ENSG00000272104, LINC03062, ENSG00000266101, NEK7, TAF6L, ARHGEF19, HSD52, TMEM274P, AIFM1P1, RELCH, RAB23, WDR19, MIR4421, TAT-AS1, TRAPPC8, ENSG00000253477, ARMH1, RN7SKP57, NCBP2L, GOLGA7, UBE2W, TRBVB, COQ8A, AL158151.3, MED9,
ARHGAP21, GAB3, ENSG00000278993, TRAJ28, DPM2, EIF4E3, AIDA, MANF, ADGRE2, ECRG4, ZXDC, ACVR2A, ZHX2, VPS26A, DDX52, CALCOCO1, AC112187.3, SMC6, AC005162.2, EAF1, EBLN3P, METTL26, ENSG00000279689, KRT23, TMEM250,
SRP14, ZC3HAV1, EFCC1, MAPKAPK2, AC015712.4, ENSG00000281760, ACOXL, SNORD3J, C6orf47, ORC6, AP001469.1, IPO5, AL008721.2, SHMT2, IER2, SAP30L, MIR4494, EGLN1, RNU6-315P, ERLEC1, DUS1L, ZNF264, ENSG00000256825, ENSG00000279114, ENSG00000235522,
ENSG00000145391, DSCR9, PDE6D, FLI1, ARSF, AC097358.2, TRAM1, FLJ38576, LOC105375070, SIRPB2, RYR2, AL356441.1, ANP32B, ENSG00000181135, FNBP1, DENND4A, SLC36A4, EMSY, ENSG00000279281, DHRS4L2, HCG15, ENSG00000263963, TDRD5, EGR4, RPL38,
FGF22, RDH13, AC147651.3, SRRD, EZH2, SYNPO2, ZNF644, RNU6ATAC31P, FER, EFNA4, COPS7A, PSPH, STK16, DACH1, ZNF248, MIR153-1, TSPEAR-AS1, MAFK, LINC00466, ENSG00000260123, RBAK-RBAKDN, ASF1B, ACOXL-AS1, WDR81, NR1D1,
ENSG00000280277, CATIP-AS1, RPS4Y1, PDS5B, NCF2, AC134312.3, CPD, ZNF232, GGPS1, P4HB, AC005344.1, AL445471.2, SMDT1, ERLIN2, TEC, LOC105371062, SP3, LOC124900268, ROMO1, AC012313.9, POLR1HASP, ZMIZ1, ZNHIT2, CCL1, SOBP,
OTULIN, ENSG00000272853, FDXR, APAF1, MRPL10, ENSG00000254010, SNX14, HNRNPDL, LOC105371430, SLC25A45, PTMA, ENSG00000279748, MIR4435-2HG, ENOSF1, TCP1, LOC124903670, GPN3, ROBO2, SEC16A, JAKMIP1, TMEM203, JAG2, FCAR, TXLNGY, SPIB,
RIOX2, EXOC3L2, SCAF8, PPM1L, SLC11A2, ENSG00000263627, RABIF, DRC11L, ENSG00000267852, PTPN4, AP001189.4, SLBP, ENSG00000203321, SCPEP1, ZNHIT6, MIR4422HG, FAM222B, ENSG00000198211, CACNB1, PRDX1, ENSG00000278045, ENSG00000256566, ZNF845, ENSG00000270419, SLC2A1-DT,
FAHD1, KANTR, PRELID2, BUD13, DHFR2, TIMP1, ENSG00000260992, PCOLCE2, AL669970.2, RANGAP1, LRRN1, NME9, INTS6-AS1, FUBP1, ENSG00000271099, ERVH48-1, CWF19L2, HOXC4, AL031665.2, MIR5195, KIF2C, SACM1L, STK4, ENSG00000202360, PIPOX,
KCNIP3, AC002310.4, KBTBD2, MRPS10, ENSG00000259863, MICU2, ENSG00000270330, LINC01398, NEK10, BX284668.6, SHKBP1, HOXB2, LINC02274, ENSG00000254100, ENSG00000267321, PKN2-AS1, IP6K2, RPL7AP37, SGSH, SRP9, TMOD3, H2AC25, RNU7-27P, SCAANT1, TLR5,
CX3CR1, ZNF350, FAM167A, OSCP1, CCDC152, GSKIP, ADGRL1, ZNF765, CERS2, DDX5, FBLN7, EMC2, TRIM47, BMP8A, MARK2, PTPN13, RPL13AP11, ARHGAP29, CCNJ, KRAS, BBS5, RPS24, DHRS7B, RPS15P1, AL451085.1,
KRT18, OAS3, PCF11, RAD51B, NCAPG, ATP5MF, FRAT2, USP35, CPNE3, ID2-AS1, THUMPD3, ACY1, UNC5C, LOC105376892, ARMH4, ENSG00000264148, TIMM17B, SEC23A-AS1, RNU6-1257P, HACD1, KCTD12, LINC01010, CAV1, CDKL3, ESRRA,
IGHV7-34-1, RPL26L1-AS1, AC007879.3, TRMT1, RNU1-8P, VWA8, HIBADH, COLGALT1, ENSG00000277460, CDH23, FAM86C1P, ARPP21, SARS2, KLHL21, ABHD17A, P4HA2, CNTNAP5-DT, MT1A, CFAP69, CDK4, LDLRAD4, AC103563.2, LINC02889, CELSR3, RIPOR3,
IRF2, SEMA4A, LINC01506, ENSG00000279833, AL133268.3, MLANA, STOML2, DPY19L2P2, ACER3, ENSG00000258482, AP000355.1, FBXO3, THUMPD3-AS1, C22orf15, EIF4A3, LARP1B, AC006116.9, TRAV36DV7, ICMT-DT, MPHOSPH10, AL591845.1, CTTNBP2NL, ACTN2, PSENEN, LARP7,
XIAP, ARPC1AP1, GINS4, LPXN, GATA3-AS1, MIR155HG, KRTAP2-4, LRRC78P, LOC101928053, RN7SL736P, FAAH2, ENSG00000239926, DNM1L, ENSG00000270604, MAPK12, CABP4, GBP1, AL135923.1, ZNF862, FAM171A1, ZNF271P, RIN2, FIG4, RHOBTB2, AL450469.1,
ENSG00000256950, VNN3P, FAM219A, ADGRB2, RAB3GAP1, ZNF282, ZFPM2, CAPG, PEX13, GOLIM4, TRBV14, GIMAP1, SEPTIN9, TMEM121, MMS22L, RNASEK-C17orf49, COG3, LTBP3, TMCO2, AC021549.1, SLA2, AC012358.3, MRPS15, THTPA, AL450263.1,
PRRC2C, AKAP7, DARS2, ACD, UXT-AS1, CDKN1C, FOXK1, ITGB2-AS1, ATP5MJ, RPL4, ABCB6, APOOL, GBF1, C2CD4C, ENSG00000280303, GINS1, CLN8, LSM1, TMEM25, SCN9A, ENSG00000269303, IRF2BP2, ENSG00000237525, TPGS1, ENSG00000273654,
RPL18, TCAIM, ENSG00000277572, RGS18, ENSG00000258539, RTTN, GNL3L, ENSG00000276141, H4C11, STXBP5L, DEPTOR, PTPRCAP, ENSG00000244668, STARD5, ENSG00000279444, ISYNA1, CD68, CALB2, MEN1, CRPPA, EIF4B, PLEKHG4, PDE2A, AC015912.3, AL121904.1,
AXL, BSN-DT, POU6F1, AC027796.1, DNM1P46, COL25A1-DT, IGHV1-3, ENSG00000231150, RXFP1, MEGF8, C11orf21, RNA5SP387, PSMB1, RPS11P4, ENSG00000257989, ORMDL3, VKORC1, PIWIL4, SIK3, RBMS2, RNU6-361P, ENSG00000279157, SCMH1-DT, ZNF254, PIGK,
SETD4, ACSF3, AL034550.1, PIERCE1, DNM3, GALE, IQSEC3, STEAP2, TLX2, PUS3, PAWRP1, RNF13, HAPSTR1, CUEDC2, VTA1, FANCM, NCOA5, RBM12B-DT, METTL3, ABCC4, SMPD2, CHMP3, STX8, EXOC7, ENSG00000225446,
ENSG00000236030, CLUH, CPEB4, UFD1-AS1, LINC01876, CCDC85A, EEF1E1, PDE6G, AC016700.3, ENSG00000240350, PCDH7, AC135050.4, CD69, SH3GLB2, AF127577.1, CLNS1A, LNCTAM34A, AKNAD1, SELENOF, STARD10, HMMR, KRABD3, VPS51, ERVK3-1, TGFA-IT1,
MASTL, HSPB1, CEACAM19, TMEM52B, RNU4ATAC11P, ZDHHC8, PRTN3, ENSG00000216378, NFATC2IP, EFHD2, ENSG00000226149, BBIP1, RSRP1, ENSG00000231703, KAT6A, TBC1D8, ADAM29, AC010271.2, ZNF767P, RALGDS, NCOA2, CCDC124, TARS2, LINC01816, RSAD2,
OLFM2, TFCP2, AC122688.2, SBNO1, ANKZF1, CDCA3, DRC12, LDC1P, ATG7, ENSG00000223866, TFAP2A, TLR9, CYP26B1, ENSG00000234678, ATF5, WDR48, CPSF1, KRT17P6, TRAJ54, TMEM117, VARS2, ZNF775, ZNF543, DCUN1D4, ENSG00000253390,
LRRC37A17P, ENSG00000180071, POP1, AC079171.1, ENSG00000250622, MBTPS1, TBCB, CSDE1, AC005180.1, ENSG00000226085, CEP162, MIR9-1, IFFO2, LOC285804, GLB1L3, MEIOC, B3GNT4, TIMD4, NMNAT1, PPP1R8, AC128687.2, EPB41, GPR158, STRADB, MYH7B,
RHOF, KITLG, FCGRT, POLA2, MAPK8IP3-AS1, STX18-AS1, NECAP2, PIGS, SIRPG, ENSG00000230914, FAAP20, ENSG00000215447, PEPD, CNRIP1, AKR1B15, TRPC4AP, TMEM72, ZFTRAF1, SESN3, RRP36, SLX9, PLEKHG5, ENSG00000281162, BAG6, TMPPE,
SRXN1, DHX16, NDUFA1, AC104640.1, CFAP119, INO80C, SLC12A5-AS1, PRLR, CPAMD8, GNAI1, MPP1, TXNL4A, TMCC1, GALK2, PNPLA4, HINFP, ENSG00000272721, ZNF689, DNAJC27-AS1, METTL9, SRSF7, AL138787.2, ENTPD8, ENSG00000258285, SLC12A2,
DPAGT1, C17orf113, MORC4, ERBB3, ENSG00000273049, ENSG00000260000, MIR4525, LINC02846, AC093915.1, SACK1F, SRP19, ZSWIM4, TSTD3, FAT1, HDAC10, MTARC2, ENSG00000186854, MYO1B-AS1, ZNF284, PCYT1A, ZNF555, TTBK1, AL161757.3, MEST, TADA3,
ZNF592, RBM15B, CRTC1, ENSG00000223745, ENSG00000279605, CEP85, ANKRD49, ENSG00000224032, ENSG00000277922, ARHGEF38, SHISA5, SLC25A27, LOC124902062, CYB561A3, ENSG00000258982, RARB, TOMM70, HSD11B1, PROC, TRANK1, ZIK1, LINC01485, RPS2, S100A8, TMCC3,
TNS1, CBLN3, VPS4B, BPGM, ZNF433-AS1, SLC30A2, SLC52A1, PPCDC, AL109945.1, PREB, CEP126, BNIP3P39, LOC124900558, ENSG00000267022, ENSG00000256028, FXYD6-AS1, SFTA3, ENSG00000258325, SIGLEC10, KLHDC8B, ZNF675, LOC105371279, TMEFF1, LIPA, LEO1,
SMARCD3, ENSG00000241043, ENSG00000265342, ZNF287, SIRT6, TPD52, AC007881.3, NAMPT, BOD1L1, ENSG00000233246, GUSB, SHANK1, BHMT2, WDR76, RNU4-59P, PORCN-DT, RAD9B, KCTD8, TICAM1, TP53I13, ST20, RPS8, ZNF416, ADH5, MTF1,
TMEM39B, ENSG00000167807, ENSG00000230515, ZFAS1, RHOH, CDC7, TEX2, CEP128, UFD1, LOC105378933, AC011998.3, ENSG00000254333, RTCA, ENSG00000226864, IGHV3-11, RNF25, B4GALT7, SNORA57, SLC14A1, LINC02848, ETFB, PCMTD2, HK2, TMEM184B-AS1, TBL2,
NUDT8, MIR3180-4, ACYP2, IFT140, ENSG00000259867, RNPC3, CPSF4, FBXW4, ARAP2, POGLUT3, LIMS2, RMND1, RPL23AP61, CHKB-DT, DGCR10, MINK1, DDX59, WNT3, HOMEZ, ASTN2, EDC3, AC026458.2, NSUN4, LRIG1, ATP8A1,
ENSG00000232756, AC012065.1, TACR2, NCSTN, MTUS2, ZFP69, ENSG00000238164, PEX10, PTPDC1, MCM2, TOB1-AS1, ENSG00000282996, MIR6772, FEM1A, SNRPF-DT, C8orf88, KLHL24, LINC02764, PLK2, ENSG00000280332, GPR137, FAM149A, RSPH4A, PRKDC, DMBT1,
KCNJ2, DOT1L, URGCP-MRPS24, MZT2B, FGFR2, LINC02843, GDAP2, KCNC4, OLR1, FN1, BHLHE40, ITPA, ITGA1, TSNAXIP1, LOC102723971, ENSG00000274915, SLC25A46, SNTA1, SNHG15, TIMM50, RPL23AP94, SMKR1, ZBTB11, CLASP2, LOC105373496,
HHIP, ENSG00000277252, COPB2-DT, PSMD2, ECI2-DT, PPP4C, CCNB1, STAG1, ENSG00000239569, DCUN1D3, BMI1, RN7SL116P, ENSG00000235058, DENND2A, RNF34, SDCCAG8, AC005342.1, RNF14, MIR548AV, PCGF3, DHODH, LOC124900476, LINC03009, RN7SKP190, UBXN2B,
AC008764.7, TCHP, UBE2F, FGFBP2, PRSS33, SELENOO, ZFY, IST1, ENSG00000232983, ENSG00000230955, C5AR1, CXorf38, NAALADL1, ANGPTL2, WDR89, ENSG00000259924, AGPAT5, CCDC66, CCDC47, KIF6, PTPRG, ESPL1, ENSG00000239544, RNU4-1, CROCCP3,
ENSG00000263709, PPP3CB, NDUFA5, TGFBR3, GORAB-AS1, CBX8, CHID1, PPARG, PDK3, PYROXD1, CCL25, LINC02982, MYO1A, TRBV9, ZNF816, MAT2B, MAP1LC3B, IL23R, CD300LB, ZNF492, DBNDD1, ZNF37BP, LINC01990, TUNAR, PPA2,
ELP3, PHLDA1, INIP, ACVR1, TMEM63B, MAST1, RUBCN, POPDC1, ENSG00000271888, NSMAF, CCDC93, INSIG1-DT, AL139035.1, ADD3-AS1, AC011257.1, SECTM1, UTRN, EXO1, LINC01229, ARHGAP12, PRKCSH, TMEM235, CCS, MAN1A2, N4BP2L2,
TBXAS1, ODR4, ZNF638, IFT88, CC2D1A, RGL3, HNRNPUL2-BSCL2, PTPRH, CKAP4, RAB3IP-DT, CTNNBL1, PARD6B, CENPX, ENSG00000204860, GABRA6, LCN8, ITIH5, TMEM132B, EPB41L5, LOC124900324, SKOR1-AS1, SNORD118, GOLT1B, IGHV1-18, CSNK1G2,
GCNT1, RTN1, RAVER2, SAPCD2, GRID2IP, TRIM71, LINC00278, ENSG00000268266, MSANTD2-AS1, TLK1, NFAM1, MICA, CCT6A, VAMP7, ZCCHC4, SIGLEC6, SLC1A2, GPAM, EFCAB11, CASP8AP2, SKIC8, DYNLT2B, LRP6, FAM81B, FAM47E-STBD1,
PSMA7, RAP1GDS1, DOCK2, GFUS, PNPT1, UNC13D, FSAF1, HIRIP3, SEC24C, KIAA0040, ACBD4, CHAF1B, AL353708.1, C1QTNF3, ENSG00000281769, AHSP, AC114730.1, MIR193A, COX6C, TRAPPC14, CDKN2AIP, VPS35, SLC27A1, ENSG00000236278, ENSG00000271013,
PSPC1, POLR3A, SLC35G1, SAAL1, ZRANB2, BCLAF1, RNF32-DT, ENSG00000272865, CCAR2, TXNDC11, TACC2, LINC02259, SARNP, AP2A1, AL049651.2, AL121906.1, LOC124900537, NEDD8, STK10, TPMT, AP000894.4, ENSG00000148362, MIR548AC, ATN1, LINC02210-CRHR1,
KLC4, NATD1, CPEB1, ABCA15P, ENSG00000269476, PTCH2, DPYD, PMS2CL, ENSG00000260156, MT-TS1, AL021878.2, SNORD95, SPATS1, ENSG00000223398, CKLF, IRGQ, MCAM, NEU1, MACF1, LINC02863, PPP4R4, ENSG00000253445, FAM111A-DT, ENSG00000280327, EI24,
AC026803.2, MIR4493, LCDR, CELF2, UNC45A, FBXL8, IDE, PSME1, GNB1L, ZNF227, HSPD1, NOMO2, FSTL1, LIN28B, MAP3K6, GALNT14, CT75, ZBED8, GRAMD1B, NUDCD1, AMDHD2, PTP4A2, MMP2, PEX3, PSMD12,
AL118558.3, PPA1, ST7-OT4, ENSG00000261832, DUS2, ENSG00000267110, RAB20, PLEC, KIF25, DDX18, ENSG00000279184, AP003059.1, UQCRB-AS1, OGFR-AS1, PML, GAN, CEP55, HPS5, AC087277.1, RPL31P21, IFIT1, ATP6V0E2-AS1, RPS6, SLC31A2, ENSG00000272896,
VASH2, CRYBB1, IL17RD, RBM7, ENSG00000249141, DYNLRB2, MYO1G, POLR2F-AS1, CENPC, EAF2, FZD6, BTG3, LOC124904544, CFLAR, ENSG00000271741, VANGL1, MED28-DT, SLC66A3, ENSG00000145979, CERT1, ENSG00000227038, TSPYL2, UEVLD, ENSG00000260479, PCSK1,
SNORD23, AL162497.1, ARID1B, KSR2, MXRA7, AC090286.1, RNU6-148P, FAM221A, LETMD1, SMNDC1, LINC02285, C1QBP, FAM20B, TRIM35, PREP, RPS6P9, NSMCE4A, AL161640.1, PMEL, ABCD2, GPRASP1, NPDC1, ANKRD55, LNCATV, RNU6-2,
B3GAT1, ENSG00000235013, RNU5A-1, GPR141, CNIH2, CLK2, ATRX, TRMT10B, AL109614.1, TMEM71, ENSG00000259475, NOD1, STAB1, PGM2, TYW1B, DHRS4, MAP4K3, MTMR10, PSMC6, RNU6-720P, MLLT6, AFTPH, CBFA2T3, FIZ1, ADAMTS2,
AL117378.2, PPAN-P2RY11, ENSG00000271040, PRR3, ENSG00000267125, CDH11, EDF1, THAP9, DENND11, AC025370.1, SLC35C1, ENSG00000274798, CDH24, CHCHD5, ENSG00000231362, AHCYL2, RFX7, RBM41, PRSS30P, MIR8079, SVOPL, ENSG00000279692, ENSG00000166848, UBL7-DT, ENSG00000230526,
ENSG00000269026, MOB1A, MAP3K20, FNDC11, INPP5K, AC015795.1, ZNF74, ENSG00000251569, PSORS1C1, RNU2-6P, CREM, TMF1, BLOC1S4, GH1, TGOLN2, ENSG00000231550, AC245884.8, RN7SKP134, LY75, ARHGAP27, DLX3, GSE1, PGD, MOCS3, ENSG00000226440,
OTOP2, DICER1, LOC124902828, RPL26P29, CRACR2B, DEXI, GATAD2B, CCT6P3, H2BC13, DDX55, GRHPR, UCK1, AC017048.3, ACSS3, MIR3926-2, AK2, ENSG00000258881, ENSG00000233806, MTPN, PRDM2, AHSA2P, PPIP5K2, CCDC187, AC009560.1, ENSG00000141858,
JUP, AF129408.1, CDC42SE1, UBE4B, OFD1, MIR4437, MIR1225, SGCA, NOL7, PARP14, LOXL4, ENSG00000264538, ABLIM1, NOLC1, ENSG00000274086, CASP7, BHLHE23, ENSG00000261071, MATR3, ENSG00000279212, DRC7, MGP, DHCR7, SLC16A2, CHORDC1,
CDC27, NUCB1-AS1, ENSG00000261459, HCN3, KLHL26, MYO3B-AS1, STRADA, AC006033.2, RAB9A, AC105935.1, LRRC37A5P, GGT1, SNTB1, NLRP11, RRM2B, DLG4, FTSJ1, MAP3K9-DT, LEMD1, LINC01929, MMGT1, MYL12-AS1, DIS3L, GANAB, MITD1,
ACSF2, ENSG00000243501, ALKBH2, TSC1, LMF1, CCL28, HHLA2, KIAA1671, SLC41A1, CTBP1, LINC02798, CSRNP2, RFX3, KIF26B, AGXT, NAPEPLD, RTN4RL1, MRM3, SPATA32, ENSG00000258793, REEP4, MUC4, AL160408.2, ZDHHC23, OAF,
CREBBP, AL160290.1, CD84, TDRD10, AC020978.5, RNASEK, PNN, PNPLA7, ENSG00000272931, LINC00933, ENSG00000259080, ENSG00000265690, NUP62, P2RY2, NEAT1, ZNF84, EPM2A-DT, AL008636.1, IGFBP7, SDHAF4, CENPA, CLUHP3, PACSIN2, RPS4XP12, SEPTIN12,
ENSG00000279610, ENSG00000249216, OBSL1, HEMGN, UACA, GPC2, AC007014.2, MTRES1, ATP6V0E1, CALHM1, SMAD2, ITGB1-DT, IGLV11-55, PTGS2, SPAG17, CYTH4, RPP25L, PIP4K2B, SSB, OLFML3, MUL1, ESR1, ACSL4, MID1IP1, ENSG00000237661,
LOC100421468, DARS1-AS1, TREX2, CSNK1D, IGHV4-4, C7orf57, KCNQ5, ENSG00000277809, DDX31, SRSF6, RBM10, C1orf56, MTCO1P12, GALK1, GPR107, OR2T4, AC013356.3, WNT7B, FMC1-LUC7L2, SRGAP1, COL21A1, EIF4G1, ZDHHC17, AGR2, GABARAPL3,
CENPQ, AC005614.1, SLC4A4, SNX30-DT, FBRSL1, MRGBP, GREM1, PEX7, MRPL2P1, FAM114A1, SUGT1P4-STRA6LP, ART5, SRGAP2C, ZNF283, AC134682.1, CKMT2-AS1, YPEL4, CTSW, MRPL1, ENSG00000276229, SLC39A14, NEU3, LTBP2, DDX60L, TTC36-AS1,
ENSG00000243494, PTK6, HENMT1, ENSG00000115239, ARID3A, LOC101927572, MIR137HG, STC2, MRPL57, ENSG00000203761, ENSG00000244036, RNY1, SCAMP4, SRC, ADCK1, XPO1, MOSMO, CORO6, BLTP3A, MMS19, TMPO, FAM135B, PAX2, TCF12, ENSG00000257489,
RPL34P10, IGLV9-49, ENSG00000279753, ENSG00000260624, AC004839.2, SNX25P1, CATIP, CADM4, KIFC3, A2M-AS1, STRN3, RN7SL832P, PC, AP5S1, AC078846.1, TNFRSF10B-AS1, RAP2B, PRKD2, LOC105371200, SOCS5, ENSG00000213981, ACTG1, HPDL, LOC100419859, ZKSCAN7,
MDH1, ANKRD12, EHD3, GABRB3, ENSG00000225675, MIR4774, DDR1, ENSG00000227706, USP53, LINC02028, DPH5, PSMC5, AIG1, LY6H, RAB11FIP2, RDM1P5, OR56B3P, CCDC198, MMP24OS, LMNA, ENSG00000254678, RBMS1, MIR3927, SLC7A3, CDK2AP1,
EXTL1, CORO7-PAM16, ACTN4P1, RNU1-38P, DPEP2, TAX1BP3, CCDC34, L2HGDH, SEC61G-DT, PDPR, IGHVII-28-1, FLT1, SH3BP5L, AC011450.1, DNAJC7, ENSG00000283529, MIR4734, TIGD2, ENSG00000255977, MTLN, KSR1, SWSAP1, GAB1, AC087481.3, ZNRF3,
NEDD1, ACP3, REPIN1, AP000842.1, MXI1, CNOT7, ENSG00000273812, TFB1M, ASB7, MRPL48, HERC2, ENSG00000273217, DACT1, ENSG00000242244, LTB4R, SIGIRR, ENSG00000280444, EMC8, SLC66A1, NDUFA13, ITPKC, TM9SF2, G6PC3, AC025265.2, SLC10A7,
UBA6, SEC11A, PPIL3, MT-TL1, TMEM201, CEP44, ACE, ENSG00000270313, DLX2-DT, ASNSD1, KDM4D, ENSG00000252284, ENSG00000268230, ENSG00000279742, AC060234.3, NINL, ENSG00000248993, TBC1D25, COPG2, SPNS3, FAAP100, AC026950.2, XXYLT1-AS2, TRBV20-1, ATPAF1,
PDGFRL, HADHBP1, SEMA3D, AC027243.1, AC136475.9, EMSY-DT, ISCA2, SEPTIN6, EVA1C, NOP9, RPS3A, NUSAP1, ENSG00000257252, MEX3D, SUDS3, LTO1, ENSG00000234142, ELOVL2, NEUROG3, MRPS22, ENSG00000223804, PUDP, ZC3H4, MPND, MT-ND2,
SELENOOLP, HNRNPA1P49, HLA-DRA, MBLAC1, RHOXF1-AS1, APBB1IP, AC010761.5, ENSG00000249249, PRKN, PPP5C, AL359232.1, SLC38A6, ENSG00000237276, TMEM259, MED24, OST4, FRA10AC1, PLSCR2, ENSG00000232504, TMED10, INPP4A, LINC01703, PRR14L, CEBPG, GRM7-AS3,
FPGS, ENSG00000275312, TMEM183A, AZIN1, TRBJ2-1, C8orf58, AC005901.1, CCDC112, ANAPC10, SP100, ENSG00000259581, ZMYM6, RAP1A, IFT20, GPSM3, MRPL41, ENSG00000272446, ZSCAN5A-AS1, ENSG00000277916, ENSG00000223473, MLLT11, HORMAD2, ZNF407-AS1, MTCO3P47, APP-DT,
SEMA4C, SEPTIN2, KIF20B, CLTCL1, AC138123.1, DDIT3, SNRNP40, PLK4, TMEM150C, ENSG00000130703, ACTN1, AL445647.1, ZNF470-DT, HOXD8, WWC1, RPUSD4, AL022313.2, ZNF341-AS1, HSD3B7, FBXL18, EBAG9, HELQ, UNC79, TRAF3IP2, URI1,
AC016773.1, NIFK, ENSG00000265170, PDCD4, ZNF8-ERVK3-1, RNU6ATAC19P, CAND1, GORASP1, DIP2B, KANK3, RAB11B, EPHB1, KLHL18, AC068205.2, RASD2, LINC01336, NEDD4, HILPDA-AS1, LINC02257, SLC37A1, POM121C, AC079305.1, ENSG00000243024, ENSG00000249334, MT-CO3,
SLC2A4, SYNE3-AS1, KHK, MTHFD1, DENND4B, RN7SL784P, ADAM17, ENSG00000226445, NME1, ENSG00000274075, RB1, RBM25, TMEM79, DCPH1, EHHADH, 5S_rRNA, DYNLL2, COPS4, NTNG1, AP001120.1, LTBR, UBL4A, ZNF266, ENSG00000233008, SBSPON,
GTSE1-DT, TOR1AIP1, UNKL, EPHA5-AS1, AIFM2, PINLYP, MMP8, B2M, SPOP, REXO1, NELFA, KASH5, PGBD1, MACROD2, ENSG00000196826, LINC00964, HNRNPF, F3, ZFPM1, ZBTB3, ENSG00000279601, FDXACB1, RPP40, DHX32, ENSG00000279775,
RAB40B, MPZL1, EPHA1, NSUN2, PEA15, ZFAND4, LOXHD1, RPS15, EPGN, LYRM7, KANK1, SLFN12L, TNFRSF11B, GNAZ, SLC25A23, ENSG00000283411, ACTR2, AC099524.1, AL158211.3, INKA2, RRP7A, CCDC169-SOHLH2, CDK1, LINC02325, SNAPC4,
ACVRL1, ENSG00000277966, NT5C3A, NQO2, MIR3681HG, MRPL16, AL451127.1, ENSG00000243810, MT-CO2, PPP1R16A, ENSG00000254279, AL132796.1, ENSG00000227925, FAM199X, AC005972.1, ENSG00000279300, PRPSAP2, AC104961.1, ENSG00000218226, ABCD1, FAM86GP, WDR86-AS1, ENSG00000282933, ZNF133, AC010913.1,
MIEF1, LILRA4, CYCS, AC011491.3, CFAP54, ENSG00000256982, MISO1, ATP6AP1-DT, C1orf220, PEX26, AQP4-AS1, NKX6-3, ENSG00000267228, NANP, CHMP1A, POLR3D, RN7SL284P, MIR6077, LINC01409, ENSG00000237092, HACE1, AC100793.2, AC004908.2, WFDC3, GSN,
ACTR6, PFDN2, EPHA5, PITPNM2, PDXP-DT, ENSG00000238123, SMIM43, ARL6IP1, ELP1, CSF2, ENSG00000280122, TLN1, GGA3, RIPOR3-AS1, NSD2, CFAP96, NUP93-DT, TLCD3A, LOC124900227, ANXA13, HYPK, NIBAN2, FIRRM, PHOSPHO2, RLN2,
TBC1D9, AC090607.5, ENSG00000230821, RN7SKP253, CFLAR-AS1, MIR17HG, LINC01656, PPIEL, SNORD55, ITGB7, ATP2B2, ENSG00000231881, TNFRSF6B, AF067845.5, MYCL, GAREM1, ETS2, LOC101928894, AC016745.2, ARMC1, TUBGCP6, ENSG00000279977, CDC14B, ENSG00000260729, ENSG00000238166,
ENSG00000269588, ENSG00000223774, TNFSF12-TNFSF13, FBXL6, LRRC3-DT, GPBP1L1, IL6, MKNK2, DUSP7, BHLHA15, ENSG00000274259, MEF2C-AS1, MKLN1, AAMP, ZWILCH, RNF44, SETD2, RNU6-797P, PGM1, ENSG00000260213, SNHG3, ENSG00000237836, RBBP6, AC104695.3, GNA12

Factor: MYB (MYB proto-oncogene, transcription factor)
